Transcription factor: ZNF559 (zinc finger protein 559)
Species: Homo sapiens
Database: ChEA3 tissue library, liver
Content: genes co-expressed with the factor in samples of this tissue

Co-expressed genes (300):
MBTD1, SENP7, ZNF721, ZNF667, BRWD1, PHC3, ICE2, LCOR, CENPC, LNPEP, ZSCAN30, ZNF440, S100PBP, ZFP14, SENP5, RC3H1, TET2, ZNF136, ZNF234, PAN3, TBCK, ZNF254, ZNF426, ZNF780B, SATB1,
MED28, ZNF493, ZNF844, ZNF527, CREBRF, ZNF708, ALG10B, USP33, ZNF285, CARD8, HELB, ZNF549, ZNF100, ZNF141, GPALPP1, ZNF235, STXBP3, MORC3, ZNF548, ZNF26, ZNF121, CEP44, PCF11, SLF2, ZNF829,
RP11-402K9.1, ZNF43, ZNF225, ZNF84, CRPPA, TASL, CARF, ZNF184, FOXP1, NRIP1, ARHGAP15, ZZZ3, TRIM13, ZNF568, ZNF772, ZNF431, TADA2A, EIF4E, CNTRL, PIK3C3, MBD5, SMAD2, ZNF85, ZFP30, NDE1P2,
PTBP2, TESPA1, ATP8A1, ZNF506, ZNF264, ZNF582, RFX3, CCDC150, AGO3, ELF1, SETDB2, SENP6, CLK4, NPFFR1, REST, ZNF585A, DDX6, GPBP1, NPAT, PPWD1, ZNF660, ERBIN, ZDHHC21, ODF2L, NAP1L1P2,
KLHL28, CELF2, RPS6KA5, CCDC171, TBC1D23, HTN1, FGFR1OP2, ZNF626, SHPRH, SMC5, ZNF470, RNF38, FBXW7, ZNF519, ATM, DCAF16, ATF7IP, ZNF625, ZNF24, FLI1, PCNX4, ST8SIA5, CEP135, THAP6, ZNF430,
CNOT6L, ZNF445, GAB1, CHD9, ZNF227, CGGBP1, ELF2, MTRNR2L11, AP4S1, CTD-2245F17.3, PIK3CG, ZNF790, N4BP2L2, ZC3H11D, LINS1, NEK1, ABHD18, TOP2B, ZNF329, AFG2A, ZMYM6, ZBTB44, TTC39B, BCL11A, RBM26,
TCEANC, NSD3, REV3L, ATXN7, ZNF148, ARHGEF6, NHLRC2, ATAD2B, RFX7, PUS7L, MIER1, CEP97, MSL2, NOS1, ZNF91, KLHL33, TPP2, TMED8, ZBTB34, GAPT, ZNF850, SAG, LCLAT1, FAM227B, ZNF429,
ZC3H6, ZNF606, TIA1, KPNA5, VPS13B, PCMTD1, EPS15, ERI2, PROX2, ZNF257, ZNF510, ZNF681, RP11-169L17.3, ZNF551, ZNF793, RICTOR, TRA2A, MTF2, KAT6B, KDM5A, CLASP2, GSG1, MOBP, LDHAL6CP, OR2D3,
ORC4, RABGAP1, MBNL1, ASB3, FAM111A, ZNF566, GRAMD4P3, BIRC2, ZNF347, ZNF776, ZNF586, ZBTB37, SP4, RAPGEF6, ZNF737, ARID2, DICER1, CYP4F8, SMARCA2, HDAC9, FSIP2, RESF1, KLHL6, ZNF562, ZNF835,
ZNF253, KLHL24, ZNF724, MTRNR2L10, DNTTIP2, DMTF1, TBL1XR1, SSBP2, KIR3DX1, NPAP1, CEP192, USP37, KAT6A, CCDC66, AL023806.1, ZNF37BP, THUMPD1, ZNF419, RNF138, CEP126, ZNF260, IRAK4, PCDHA4, PNISR, ZBTB1,
RP11-153M7.3, KIAA1143, RP11-455G16.1, MTRNR2L1, ZNF814, CTDSPL2, RAD51B, HTN3, CEP120, CERKL, N4BP2, DYRK1A, GYG2P1, ATP8B4, ZNF382, MCPH1, ZNF418, PPIP5K2, BNIP2, ZNF529, ZMYM5, C8orf44, VCPIP1, ZNF542P, REV1,
FER, RPL7P17, OGA, MPHOSPH9, CCDC90B, ZBED5, MDM4, HP1BP3, SFT2D2, ARL5C, DENND4C, PDS5B, IKZF2, LIN54, AMER3, ZNF559-ZNF177, HELQ, ZNF224, CYB5R4, PRP4K, MARCHF7, KCNQ5, FBXL4, SHOC2, FYTTD1
